Disease: sinonasal undifferentiated carcinoma
Species: Xenopus tropicalis
Database: Alliance of Genome Resources disease annotations
Description: A nasal cavity carcinoma that arises from the sinonasal tract and that is characterized by the presence of small to medium size malignant cells.
Identifier: DOID:0080799
Parent terms: is a paranasal sinus cancer; is a nasal cavity carcinoma
Evidence codes: IEA electronic annotation

Associated genes (1):
- smarcb1 (SWI/SNF related BAF chromatin remodeling complex subunit B1): marker via orthology, IEA based on SMARCB1 (Hsa)
